microRNA set: UUCCUGA
Species: Mus musculus
Database: miEAA, miRBase Seed family mature

microRNAs (1):
- mmu-miR-691
